microRNA set: response to cholecystokinin (GO:0061847)
Species: Mus musculus
Database: miEAA, GO Annotations indirect mature

microRNAs (3):
mmu-miR-340-5p, mmu-let-7b-5p, mmu-miR-181a-5p
